Gene set: testis (part 2 of 2)
Species: Mus musculus
Database: Enrichr library Mouse Gene Atlas
Set type: genes expressed above or below average in a tissue or tissue sample
Resource: http://biogps.org/downloads/

Genes, continued:
Drc8, Dscaml1, DUSP13, Dusp15, Dusp18, Dusp21, Dydc1, Dydc2, Dync2h1, Dync2i1, Dync2i2, Dync2li1, Dynll2, Dynlrb2, Dynlt2b, Dynlt5, Dyrk1b, Dyrk3, Dzip1, E330034G19Rik, Edc4, Eed, Eef1d, Eefsec, Efcab10,
Efcab11, Efcab15, Efcab3, Efcab6, Efcab7, Efcab9, Efhb, Efhc1, Efhc2, Efhd1, Egln2, Ehmt2, Eid3, Eif1b, Eif4e, Eif4e2, Eif4g3, Eif5, Elf2, Elfn1, Elfn2, Elmod3, Elof1, Elp5, Enah,
Enam, Endov, Enkd1, Enkur, Eno4, Enthd1, Entpd4, Entpd6, Entr1, Ep400, Epb41l2, Eqtn, Ercc4, Ercc8, Ergic2, Erich2, Erich3, Erich6, Erich6b, Espl1, Esx1, Eva1c, Ewsr1, Exd1, Exoc3l2,
Exoc6, Exosc10, Exosc5, Eya4, Faap100, Fabp12, Fabp9, Fam107b, Fam110a, Fam131b, Fam131c, Fam135a, Fam135b, Fam13c, Fam149b, Fam151b, Fam161a, Fam170a, Fam170b, Fam178b, Fam181a, Fam184a, Fam186a, Fam187a, Fam187b,
Fam193a, Fam209, Fam216a, Fam217a, Fam219aos, Fam220a, Fam221b, Fam227a, Fam227b, Fam229a, Fam229b, Fam236c, Fam236e, Fam243, Fam24b, FAM47A-PS, Fam50b, Fam76a, Fam98c, Fancd2, Fancd2os, Fancg, Fank1, Fars2, Fbf1,
Fbxl13, Fbxo24, Fbxo30, Fbxo36, Fbxo44, Fbxo46, Fbxw10, Fbxw18, Fbxw27, Fbxw5, Fbxw9, Fdft1, Fech, Fem1a, Fem1b, Fev, Fhad1, Fhl4, Fhl5, Fimp1, Fkbp6, Fkbpl, Fktn, Flacc1, Fmn1,
Fndc8, Foxj1, Foxk1, Foxm1, Frey1, Frs3, Frs3os, Fscn3, Fsip1, Ftmt, Fto, Fundc2b, Fut2b, Fxr1, Fyttd1, Fzd10, Fzr1, G6pc3, G6pd2, Gab2, Gad1os, Azin2, Galc, Galntl5, Galntl6,
Gapdhs, Garin1b, Garin2, Garin3, Garin4, Garin5a, Gas2l1, Gata3os, Gatad1, Gba2, Gbf1, Gcc1, Gcn1, Gdpd1, Gfer, Gfpt1, Gfra2, Ggn, Ggnbp1, Ggnbp2, Gid4, Gipr, Git1, Gk2, Gkap1,
Glb1l, Glb1l3, Glipr1l1, Glipr1l2, Glrx2, Glt6d1, Glt6d2, Glt8d1, Gltd3, Gm10034, Gm10044, GM10114, Gm10308, Gm10309, Gm10413, GM10562, Gm10638, Gm10643, Gm10762, Gm10791, Gm11149, Gm1140, Gm11651, Gm11691, Gm11767,
Gm11992, Gm128, Gm13112, Gm13262, Gm13872, Gm13999, Gm14057, Gm14226, Gm15886, Gm20611, Gm2192, Gm2453, Gm26553, Gm2762, GM3120, Gm3458, Gm3948, Gm4251, Gm4665, Gm4787, Gm4871, Gm5129, Gm5142, Gm527, Gm5463,
Gm550, Gm5617, Gm568, Gm7008, Gm7420, Gm7444, Gm7788, Gm8096, Gm8267, Gm9744, Gm9748, Gm9757, Gm9777, Gmcl1, Gmfb, Gmps, Gnb1l, Gnl1, Gnpat, Gnpda2, Golga3, Gorasp2, Gosr2, Got1l1, Gpat2,
Gpat4, Gpatch2, Gpatch2l, Gpd2, Gpr137, Gpr160, Gpr19, Gpr62, Gps2, Gpx4, Gpx6, Gramd1b, Gramd1c, Grin2d, Grin3b, Grip1, Grip1os1, Grk4, Grtp1, Gsc2, Gsdmcl-ps, Gsdmcl1, Gsdmcl2, Gsg1, Gsk3b,
Gstm5, Gsto2, Gstt4, Gtf2a1l, Gtf2a2, Gtf2e2, Gtf2f1, Gtf2i, Gtf3c4, Gtsf1, Gtsf1l, Gykl1, Gzmn, H1f6, H1f7, H1f9, H2AFB1, H2al3, H2ap, H2bl1, Habp4, Haspin, Haus1, Haus4, Hcfc2,
Hdgfl1, Hdgfl2, Henmt1, Herpud2, Hexim2, Hgs, Hipk1, Hipk3, Hirip3, Hk1, Hmgb4, Hmox2, Hmx1, Hoatz, Hook2, Hormad1, Hormad2, Hoxa4, Hoxd3os1, Hs3st3b1, Hsbp1, Hsbp1l1, Hsd17b3, Hsf2bp, Hsf5,
Hsfy2, Hspa1l, Hspa2, Hspa4l, Hspb9, Htr5b, Hyal5, Hyal6, Hydin, Hyls1, Ica1, Ica1l, Ide, Iffo1, Ifitm7, Ift122, Ift140, Ift172, Ift22, Ift38, Ift43, Ift46, Ift56, Ift70a1, Ift70a2,
Ift74, Ift80, Ift88, Iftap, Igbp1b, Igf2bp3, Igh-VJ558, Il31, Immp2l, Ing5, Ino80b, Ino80e, Inpp4a, Inpp5e, Inpp5k, Insl6, Ints10, Ints13, Ip6k1, Ipo13, Ipo4, Ipo5, Iqank1, Iqcb1, Iqcc,
Iqce, Iqcf1, Iqcf3, Iqcf4, Iqcf5, Iqcg, Iqch, Iqcm, Iqub, Irak1bp1, Irf3, Irgc, Isca1, Isyna1, Itga2, Itgae, Itgb1bp1, Itgb3bp, Itpripl1, Itsn2, Izumo1, Izumo2, Izumo3, Jag1, Jkampl,
Jmjd6, Jmy, Jpt1, Jrk, Kansl3, Kat5, Kat7, Kat8, Katnal2, Katnb1, Katnip, Kbtbd6, Kcne3, Kcnj9, Kcnk7, Kcnmb4os2, Kcnn3, Kcnu1, Kctd16, Kctd7, Kdm4d, Kif17, Kif21b, Kif24, Kif27,
Kif2a, Kif2b, Kif2c, Kif3b, Kif6, Kif9, Kiz, Klf17, Klf5, Klhdc3, Klhl10, Klhl11, Klhl15, Klhl24, Klhl25, Klhl8, Klk1b7-ps, Knop1, Knstrn, Kpna1, Kpna4, Kpna6, Krabd3, Krabd5, Kremen1,
Krt88, Krtap20-21, Lamc3, Lancl1, Lancl2, Larp1b, Larp7, Lats2, Lca5, Lca5l, Ldhal6b, Ldhc, Lelp1, Lemd1, Letm2, Lgals8, Liat1, Lig3, Limd2, Lin7a, Lipe, Lipf, Lkaaear1, Lmbr1, Lmbr1l,
Lmf1, Lmnb2, Lmntd1, Lmntd2, LOC100036523, LOC100038759, LOC100040377, LOC100047123, LOC100049077, LOC100125594, LOC100502619, LOC100502684, LOC100503083, LOC100503166, LOC100503197, LOC100503490, LOC100503521, LOC100503562, LOC100503622, LOC100503661, LOC100503868, LOC100503953, LOC100503986, LOC100504016, LOC100504083,
LOC100504121, LOC100504127, LOC100504225, LOC100504413, LOC100505274, LOC432958, Lpcat2b, Lrguk, Lrp2bp, Lrp8os1, Lrrc18, Lrrc23, Lrrc27, Lrrc34, Lrrc36, Lrrc37, Lrrc41, Lrrc46, Lrrc51, Lrrc52, Lrrc56, Lrrc57, Lrrc61, Lrrc63, Lrrc69,
Lrrc71, Lrrc72, Lrrc73, Lrrc74a, Lrrc9, Lrrcc1, Lrrfip2, Lrriq3, Lrriq4, Lrwd1, Lsm2, Ltn1, Luzp1, Ly6k, Lyar, Lypd4, Lypd9, Lypla1, Lyrm1, Lyrm7, Lysmd4, Lyzl1, Lyzl4, Lyzl6, Lztfl1,
M1ap, Macrod2, Macroh2a3, Mad2l2, Mael, Magea14, Mageb3, Majin, Maml2, Map10, Map2k5, Map2k7, Map7, Mapk15, Mapk6, Mapk8, Mapkap1, Mapkbp1, Marchf10, Marchf11, Mas1, Matcap1, Matcap2, Pcm1, Mbd3l1,
Mcat, Mcrs1, Mcts2, Mcu, Mdc1, Mdh1b, Mdm4, Mea1, Meaf6, Med10, Med16, Med24, Med26, Med28, Med29, Med7, Med9, Mei1, Meig1, Meikin, Meiob, Meioc, Meltf, Mesp1, Mesp2,
Mex3d, Mfap3l, Mfsd6l, Mgat4d, Mgat4e, Mib1, Mical2, Mif, Miip, Mindy4, Mipep, Mipol1, Mir670hg, Misfa, Mkrn1, Mkrn2, Mlf1, Mllt1, Mllt10, Atr, Mmel1, Mnmip1, Mns1, Mocs3, Mok,
Morc2b, Morf4l1, Morn1, Morn2, Morn3, Morn4, Morn5, Mospd4, Mov10l1, Mphosph8, Mpi, Mprip, Mrgbp, Mrnip, Mro, Mroh2a, Mroh2b, Mroh3, Mroh4, Mroh9, Mrpl39, Mrrf, Mrs2, Ms4a13, Ms4a19,
Ms4a20, Msh4, Msh5, Msi1, Msl1, Msl3l2, Msto1, Mtch2, Mtf1, Mtfr1, Mtfr1l, Mtmr9, Mtnap1, Mtx1, Mul1, Mxd4, Mybl1, Mycbp, Mycbpap, Myl10, Mypop, Mzf1, Mzt2, Naa11, Naa30,
Naa35, Naa38, Nabp1, Naif1, Nasp, NAT6, Nat8f4, Nbr1, Ncbp1, Ncoa2, Ndst3, Ndst4, Ndufaf3, Ndufaf8, Ndufb1, Ndufb11b, Nectin1, Nectin3, Nek11, Nek2, Nek4, Nelfe, Nemp1, Nf2, Ngly1,
Nipsnap3a, Nkapl, Nkiras2, Nkx2-4, Nkx2-6, Nlrp14, Nmbr, Nme5, Nme6, Nme7, Nme8, Nmnat1, Nmnat3, Nmt2, Nmur1, Nol4, Nol4l, Nol8, Nop14, Nop9, Nosip, Noxred1, Npb, Nphp1, Nphp4,
Nploc4, Nprl3, Nr2c1, Sf1, Nr6a1, Nrdc, Nscme3l, Nsd2, Nsmce1, Nsun4, Nsun6, Nsun7, Nt5c1b, Nt5el, Nt5m, Ntn5, Ntpcr, Nub1, Nubp2, Nudt12os, Nudt16l2, Nudt18, Nudt4, Nudt9, Nup188,
Nup205, Nup210l, Nup35, Nup42, Nup50, Nup50l, Nup58, Nup98, Nupr2, Nutm1, Nxf2, Nxn, Nxt1, Oaz3, Ocel1, Odad1, Odad2, Odad3, Odad4, Odf1, Odf2, Odf2l, Odf4, Optn, Or14j9,
Or2ag2b, Or5p57, ORF61, Osbp2, Osbpl10, Oscp1, Oser1, Osgin1, Otub2, Otud3, Ovol2, Oxct2a, Oxsm, P2rx2, P2rx3, P3r3urf, Pabir3, Pabpc2, Pabpc6, Pabpn1, Pacrg, Pacs1, Pacs2, Padi3, Pafah1b1,
Pafah1b2, Pam16, Papolb, Paqr5, Pard6a, Particl, Pask, Pbp2, Pbx4, Pcf11, Pcgf6, Pcid2, Pcmt1, Pcnt, Pcnx1, Pcsk4, Pdcd5, Pdcl2, Pde1a, Pde1c, Pde4a, Pde6d, Pde8a, Pdha2, Pdilt,
Pdpk1, Pdzd9, Pdzph1, Pebp1, Pebp4, Peli2, Pex11b, Pex11g, Pex13, Pex3, Pex5l, Pfkfb2, Pfn3, Pfn4, Pgap6, Pgbd1, Pigf, Pgk2, Pgp, Phc1, Phf1, Phf13, Phf14, Phf2, Phf7,
Phf8l, Phkg2, Phospho2, Phtf1, Phyhipl, Pi4k2b, Pias1, Pias2, Pias4, Pibf1, Pick1, Pierce1, Pierce2, Piga, Pigo, Pih1d1, Pih1d2, Pip5k1bos, Pitpnm2, Piwil1, Piwil2, Pkd2l1, Pkd2l2, Pkdrej, Pkib,
Pkmyt1, Pknox2, Pla2g2c, Pla2g6, Plaat1, Plaat5, Plac8l1, Plb1, Plcz1, Pld6, Pldi, Plekha5, Plekhd1os, Plekhg4, Plekhh2, Plpp6, Plscr1l1, Pmfbp1, Pnma1, Pnma8a, Poc1a, Poc1b, Poc5, Polb, Pold3,
Pole3, Polg, Poli, Poll, Polr1has, Polr2a, Pom121l12, Pom121l2, Pomt1, Pomt2, Potefam1, Pou5f2, Pou6f1, Pou6f2, Pphln1, Ppil6, Ppm1a, Ppm1b, Ppm1d, Ppm1g, Ppm1j, Ppp1cc, Ppp1r11, Ppp1r13l, Ppp1r14b,
Ppp1r14bl, Ppp1r16a, Ppp1r2, Ppp1r2-ps7, Ppp1r2-ps9, Ppp1r35, Ppp1r36, Ppp1r42, Ppp2r2b, Ppp2r2cos, Ppp2r2d, Ppp2r3c, Ppp2r3d, Ppp2r5c, Ppp2r5e, Ppp3cc, Ppp3r2, Ppp4r1l-ps, Ppp4r4, Ppp6r2, Pramex1, Prdx6b, Prkag2, Prkag2os1, Prkn,
Prm1, Prm2, Prm3, Prmt2ip, Prmt7, Prnd, Proca1, Prok2, Prox2, Prpf40b, Prps1l1, Prr22, Prr27, Prr30, Prrc2a, Prss21, Prss23, Prss37, Prss39, Prss40, Prss41, Prss42, Prss44, Prss45, Prss46,
Prss50, Prss52, Prss54, Prss55, Prss56, Prss59, Psd3, Psip1, Psma8, Psmc2, Psmc3, Psmc3ip, Psmd11, Psme3, Psme4, Psmf1, Ptar1, Ptcd1, Ptch2, Ptchd3, Ptdss2, Pth2, Ptpdc1, Ptpmt1, Ptpn20,
Ptpn4, Pttg1ip2, Pudp, Pwwp2b, Pwwp3a, Pxt1, Qrich1, Qrich2, Qsox1, R3hcc1, Rab10os, Rab11fip2, Rab11fip5, Rab28, Rab36, Rab3il1, Rabepk, Rabl2, Rad18, Rad51ap1, Rad51c, Rad9b, Radil, Rai14, Ralgps1,
Ralgps2, Ranbp17, Ranbp9, Rangap1, Rangrf, Rasl2-9, Rbakdn, Rbbp6, Rbm31y, Rbm44, Rbm46os, Rbm4b, Rbmxl2, RBMY1A1, Rcor3, Rd3, Rdh11, Rec8, Reep4, Reep6, Retreg3, Rexo5, Rffl, Rftn2, Rfx1,
Rfx2, Rfx3, Rfx4, Rfx8, Rgs12, Rgs3, Rhbdd3, Rhno1, Rhpn1, Ribc1, Ribc2, Riiad1, Rimbp3, Rimklb, Rlig1, Rlim, Rmdn2, Rmnd1, Rnaseh2a, Rnf126, Rnf133, Rnf138, Rnf139, Rnf141, Rnf144a,
Rnf144b, Rnf148, Rnf151, Rnf17, Rnf19a, Rnf19b, Rnf24, Rnf25, Rnf32, Rnf38, Rnf4, Rnf40, Rnf41, Rnls, Ropn1, Ropn1l, Rp2, Rpgrip1, Rpl39l, Rpp21, Rprd2, Rrp1, Rsph1, Rsph10b, Rsph14,
Rsph6a, Rsph9, Runx2, Rwdd2a, Rwdd4a, Rxfp2, Samd10, Samd4, Samd4b, Samt2b, Samt3, Samt4, Sanbr, Sass6, Satl1, Saxo1, Saxo2, Saxo4, Saxo5, Saxo6, Saysd1, Sbf2, Scaf4, Scamp1, Scand1,
Sccpdh, Sclt1, Scmh1, Scml2, Scp2d1, Scrib, Sec14l1, Sec23ip, Sec24b, Sel1l2, Selenoi, Sema5b, Semp2l2b, Senp1, Senp2, Septin10, Septin12, Serac1, Serf1, Serp2, Serpina3a, Serpina5, Sertad2, Sertad4b, Setx,
Sez6l, Sf3a2, Sap130, Sfmbt1, Sgf29, Sgms1, Sgms1os1, Sgms2, Sh2b3, Sh2d6, Sh3gl3, Sh3glb1, Shcbp1l, Shroom3, Siah2, Simc1, Sin3b, Sir2l1, Siral2, Sirt4, Skic2, Skp2, Slain2, Slc13a5, Slc14a2,
Slc16a7, Slc22a14, Slc22a15, Slc22a16, Slc22a21, Slc25a2, Slc25a26, Slc25a31, Slc25a39, Slc25a41, Slc25a54, Slc26a8, Slc2a3, Slc2a5, Slc30a3, Slc35g3, Slc36a3, Slc38a9, Slc4a8, Slc5a4b, Slc68a2, Slc6a16, Slc72a1, Slc9a5, Slc9b1,
Slco6b1, Slco6c1, Slco6d1, Slfn5os, Slfnl1, Sltm, Slx4, Smap1, Smc1b, Smc2, Smc2os, Smc5, Smco2, Smcp, Smg5, Smg6, Smg9, Smim23, Smim8, Smkr1-ps, Smok3a, Smpd3, Smpd5, Smurf1, Sncaip,
Sntg1, Snupn, Snx29, Socs7, Sod1, Sofu1, Sord, Sox30, Sox5, Sox6, Spa17, Spaca1, Spaca3, Spaca4, Spaca6, Spaca7, Spaca9, Spag1, Spag16, Spag17, Spag4, Spag5, Spag6, Spag8, Spam1,
Spanxn4, Spast, Spata1, Spata16, Spata17, Spata18, Spata19, Spata21, Spata24, Spata25, Spata3, Spata31d1d, Spata31f1b, Spata33, Spata4, Spata46, Spata6, Spata6l, Spata7, Spata9, Spatc1, Spatc1l, Spats1, Spdya, Spdye4a,
Speer3, Speer4a1, Speer4b, Speer4f1, Speer5-ps1, Speer6-ps1, Spef1, Spef1l, Spef2, Spem1, Spen, Spesp1, Spink2, Spire2, Spmap1, Spmap2, Spmap2l, Spmip10, Spmip11, Spmip3, Spmip4, Spmip5, Spmip6, Spmip7, Spmip8,
Spmip9, Spn-ps, Spo11, Spout1, Sppl2b, Sppl3, Sprtn, Spsb1, Spsb3, Spz1, Srgap1, Srpk1, Srpk2, Srrd, Srsf1, Ssmem1, Ssx2ip, Ssxb1, St6galnac2, St8sia2, Stag3, Stambp, Stambpl1, Stamos, Stard6,
Stat4, Stk31, Stk33, Stk35, Stk35os1, Stk36, Stk39, Ston1, Stpg1, Stpg3, Stpg4, Strada, Strbp, Stt3b, Stx17, Styxl1, Sufu, Sugp2, Sun1, Sun3, Sun5, Supt20, Supt3, Susd5, Svip,
Syce1, Syce1l, Syce2, Syce3, Sycp1, Sycp2, Sycp3, Sympk, Syngr4, Synj2, Sypl2, Tada3, Taf1b, Taf7l2, Taf9, Tal2, Tarbp2, Tas1r1, Tbata, Tbc1d1, Tbc1d14, Tbc1d21, Tbc1d22bos, Tbc1d23, Tbc1d9,
Tbcc, Tbl1xr1, Tbl2, Tbp, Tbpl1, Tbx5, Tcam1, Tcea2, Tcf20, Tcfl5, Tchp, Tcp1, Tcp11, Tcp11x2, Tcrb-J, Tcte2, Tctn1, Tctn2, Tctn3, Tdp1, Tdrd1, Tdrd12, Tdrd5, Tdrd9, Tdrg1, Tedc1,
Tekt1, Tekt2, Tekt3, Tekt4, Tekt5, Tektl1, Polk, Tent5b, Tent5c, Terb1, Terb2, Tescl, Tesk1, Tesmin, Tex101, Tex11, Tex12, Tex13a, Tex14, Tex16, Tex18, Tex19.2, Tex2, Tex21, Tex22,
Tex24, Tex29, Tex30, Tex35, Tex36, Tex38, Tex44, Tex46, Tex47, Tex48, Tex50, Tex52, Tex55, Tex56, Tfb1m, Thap1, Thap4, Thap6, Thap7, Thnsl1, Thoc5, Thop1, Thsd7b, Timm8a2, Tiprl,
Tkfc, Tktl1, Tktl2, Tlcd4, Tle3, Tlk2, Tln1, Tln2, Tmbim7, Tmc1, Tmc7, Tmcc1, Tmco2, Tmco5a, Tmco5b, Tmem107, Tmem114, Tmem138, Tmem144, Tmem175, Tmem177, Tmem184a, Tmem190, Tmem202, Tmem210,
Tmem214, Tmem217, Tmem225, Tmem231, Tmem232, Tmem239, Tmem247, Tmem267, Tmem270, Tmem39b, Tmem53, Tmem60, Tmem81, Tmem89, Tmem97, Tmsb15a, Tnfrsf10b, Tnks, Tnp1, Tnp2, Togaram2, Tollip, Tomm20l, Tomm22, Top3a,
Toporsl, Tor1aip1, Tpgs2, Tpp2, Tprn, Tpte, Tram2, Trappc6a, Trim11, Trim17, Trim24, Trim27, Trim36, Trim37, Trim42, Trim45, Trim69, Trim72, Trim80, Triml1, Trip11, Trip12, Trmt10a, Trmt10b, Trp53tg5,
Trpd52l3, Trpm8, Tsacc, Tsc1, Tsc22d4, Tsga10, Tsga13, Tsga8, Tsks, Tsnaxip1, Tspan6, Tssk1, Tssk2, Tssk3, Tssk4, Tssk5, Tssk6, Tsx, Ttbk1, Ttbk2, Ttc12, Ttc16, Ttc21a, Ttc21b, Ttc23,
Ttc23l, Ttc29, Ttc34, Ttc39a, Ttc39d, Ttc4, Ttc6, Ttc7, Ttll10, Ttll11, Ttll13, Ttll3, Ttll4, Ttll5, Ttll6, Ttll7, Ttll9, Tuba3a, Tuba8, Tubb4b, Tubb6, Tubd1, Tubgcp2, Tulp2, Tut1,
Txndc2, Txndc8, Txnl4a, Txnl4b, Txnrd3, Uba1y, Ubac2, Ubap2, Ube2d2a, Ube2d2b, Ube2f, Ube2g2, Ube2j1, Ube2k, Ube2t, Ube2u, Ube3a, Ubl4b, Ubl7, Ubn2, Ubox5, Ubqln3, Ubqln5, Ubqlnl, Ubr4,
Ubr5, Ubr7, Ubtd1, Ubxn10, Ubxn11, Ubxn6, Ubxn8, Uck2, Ufd1, Uggt2, Uhmk1, Ulk2, Ulk4, Umodl1, Upf3a, Uqcc2, Urb1, Usp1, Usp12, Usp15, Usp16, Usp2, Usp20, Usp42, Usp45,
Usp46os2, Usp47, Usp50, Usp8, Usp9y, Utp14b, Uvssa, Vars1, Vash2, Vcf1, Vmn2r-ps54, Vmn2r1, Vmn2r88, Vps13a, Vps26a, Vps4a, Vrk3, Vwa3a, Vwa3b, Wbp11, Wbp2nl, Wbscr25, Wdfy1, Wdr12, Wdr13,
Wdr20rt, Wdr27, Wdr31, Wdr35, Wdr37, Wdr38, Wdr48, Wdr53, Wdr54, Wdr62, Wdr64, Wdr70, Wdr87, Wdtc1, Wfdc15a, Whamm, Wipi2, Wmp, Wrn, Wwp2, Xk, Xkr8, Xpo6, Xpo7, Xrcc2,
Ybx2, Ybx3, Yif1b, Yju2b, Yme1l1, Ypel1, Zan, Zbbx, Zbtb11os1, Zbtb3, Zbtb32, Zbtb44, Zbtb48, Zbtb49, Zc2hc1c, Zc3h11d, Zc3h14, Zc3h3, Zcchc13, Zdhhc11, Zdhhc12, Zdhhc19, Zdhhc25, Zdhhc4, Zdhhc5,
Zfand3, Zfand4, Zfand5, Zfand6, Zfp105, Zfp110, Zfp128, Zfp13, Zfp169, Zfp184, Zfp189, Zfp286, Zfp318, Zfp346, Zfp35, Zfp367, Zfp37, Zfp382, Zfp389, Zfp39, Zfp41, Zfp438, Zfp458, Zfp474, Zfp511,
Zfp512b, Zfp526, Zfp541, Zfp558, Zfp560, Zfp572, Zfp574, Zfp597, Zfp629, Zfp646, Zfp653, Zfp661, Zfp687, Zfp688, Zfp768, Zfp78, Zfp821, Zfp830, Zfp865, Zfp943, Zfp949, Zfp985, Zfp991, Zfy2, Zfyve1,
Zhx3, Zic5, Zkscan17, Zkscan5, Zmynd10, Zmynd12, Zmynd15, Znf41-ps, Zng1, Znhit1, Znhit2, Znhit3, Znrf4, Zp3r, Zpbp, Zpbp2, Zranb3, Zscan12, Zscan2, Zscan21, Zscan22, Zscan5b, Zswim2, Zswim3, Zswim5,
Zswim6, Zswim7
